Gene set: acute leukemia
Species: Homo sapiens
Database: Harmonizome dataset GAD Gene-Disease Associations
Description: A leukemia that occurs when a hematopoietic stem cell undergoes malignant transformation into a primitive, undifferentiated cell with abnormal longevity. These lymphocytes (acute lymphocytic leukemia [ALL]) or myeloid cells (acute myelocytic leukemia [AML]) proliferate abnormally, replacing normal marrow tissue and hematopoietic cells and inducing anemia, thrombocytopenia, and granulocytopenia. (Human Disease Ontology, DOID_12603)
Set type: disease
Association: gene-disease associations curated from genetic association studies
Measurement: genetic association by data aggregation from genome-wide association and other genetic association studies

Genes (1):
- MTHFR (methylenetetrahydrofolate reductase)
